# PMC2929006__F5

Organism: Homo sapiens
Source: Harmonizome dataset PFOCR Pathway Figure Associations 2024
Set type: pathway
Association: protein-pathway associations extracted from figures in published literature
Measurement: association by literature curation

Genetic basis of kidney cancer: a metabolic disease (Pathway Figure Optical Character Recognition, )

Genes (7):
- BAD (BCL2 associated agonist of cell death)
- FLCN (folliculin)
- FNIP1 (folliculin interacting protein 1)
- FNIP2 (folliculin interacting protein 2)
- PTEN (phosphatase and tensin homolog)
- TSC1 (TSC complex subunit 1)
- TSC2 (TSC complex subunit 2)

Study: PMC2929006
Link: https://pfocr.wikipathways.org/figures/PMC2929006__F5.html
